NatC complex
Xenopus laevis, Gene Ontology annotations

A conserved complex that catalyzes the transfer of an acetyl group to the N-terminal residue of a protein acceptor molecule that has a Met-Ile, Met-Leu, Met-Trp, or Met-Phe N-terminus. In Saccharomyces the complex includes Mak3p, Mak10p, and Mak31p.

Identifier: GO:0031417
Synonyms: N-terminal acetyltransferase C complex
Parent terms: is a N-terminal protein acetyltransferase complex
Aspect: cellular component
Evidence codes: IEA electronic annotation; ISS sequence or structural similarity

Genes annotated directly (6):
- naa30.L (N(alpha)-acetyltransferase 30, NatC catalytic subunit L homeolog): part of, IEA
- naa30.S (N(alpha)-acetyltransferase 30, NatC catalytic subunit S homeolog): part of, ISS; IEA
- naa35.L (N(alpha)-acetyltransferase 35, NatC auxiliary subunit L homeolog): part of, IEA
- naa35.S (N(alpha)-acetyltransferase 35, NatC auxiliary subunit S homeolog): part of, IEA
- naa38.L (N(alpha)-acetyltransferase 38, NatC auxiliary subunit L homeolog): part of, IEA; ISS
- naa38.S (N(alpha)-acetyltransferase 38, NatC auxiliary subunit S homeolog): part of, IEA; ISS
